# FliA iModulon

Organism: Escherichia coli K-12 MG1655
Source: iModulonDB, dataset modulome
Method: independent component analysis of an RNA expression compendium
Expression variance explained: 2.28%

Member genes:
- ykfB (b0250): CP4-6 prophage; protein YkfB
- modA (b0763): molybdate ABC transporter periplasmic binding protein [Inorganic ion transport and metabolism]
- modC (b0765): molybdate ABC transporter ATP binding subunit [Inorganic ion transport and metabolism]
- flgN (b1070): flagellar biosynthesis protein FlgN [Cell motility]
- flgM (b1071): anti-sigma factor for FliA (sigma(28)) [Cell motility]
- flgK (b1082): flagellar hook-filament junction protein 1 [Cell motility]
- flgL (b1083): flagellar hook-filament junction protein 2 [Cell motility]
- ycgR (b1194): flagellar brake protein YcgR [Cell wall/membrane/envelope biogenesis]
- trg (b1421): methyl-accepting chemotaxis protein Trg [Cell motility]
- flxA (b1566): Qin prophage; protein FlxA
- ves (b1742): HutD family protein Ves [Function unknown]
- ynjH (b1760): DUF1496 domain-containing protein YnjH [Function unknown]
- cheZ (b1881): chemotaxis protein CheZ [Translation, ribosomal structure and biogenesis]
- cheY (b1882): chemotaxis protein CheY [Transcription]
- cheB (b1883): protein-glutamate methylesterase/protein glutamine deamidase [Cell motility]
- cheR (b1884): chemotaxis protein methyltransferase [Translation, ribosomal structure and biogenesis]
- tap (b1885): methyl-accepting chemotaxis protein Tap [Cell motility]
- tar (b1886): methyl-accepting chemotaxis protein Tar [Cell motility]
- cheW (b1887): chemotaxis protein CheW [Cell motility]
- cheA (b1888): chemotaxis protein CheA [Cell motility]
- motB (b1889): motility protein B [Cell motility]
- motA (b1890): motility protein A [Cell motility]
- fliZ (b1921): DNA-binding transcriptional regulator FliZ [Transcription]
- fliA (b1922): RNA polymerase, sigma 28 (sigma F) factor [Transcription]
- fliC (b1923): flagellar filament structural protein [Cell motility]
- fliD (b1924): flagellar filament capping protein [Cell motility]
- fliS (b1925): flagellar biosynthesis protein FliS [Cell motility]
- fliT (b1926): flagellar biosynthesis protein FliT [Transcription]
- fliK (b1943): flagellar hook-length control protein [Cell motility]
- aer (b3072): aerotaxis sensor receptor, flavoprotein [Signal transduction mechanisms]
- yhjG (b3524): AsmA family protein YhjG [Cell wall/membrane/envelope biogenesis]
- pdeH (b3525): c-di-GMP phosphodiesterase PdeH [Signal transduction mechanisms]
- uhpT (b3666): hexose-6-phosphate:phosphate antiporter [Inorganic ion transport and metabolism]
- crfC (b4109): clamp-binding sister replication fork colocalization protein [Function unknown]
- yjcZ (b4110): uncharacterized protein YjcZ [Function unknown]
- tsr (b4355): methyl-accepting chemotaxis protein Tsr [Cell motility]

Regulator: FliA
Function: Sigma 28; flagellum biosynthesis and export, motility
Category: Extracellular Structures
Overlap with the known regulon: precision 94%, recall 47%
